pirinixic acid
Homo sapiens, Harmonizome dataset CTD Gene-Chemical Interactions

An aryl sulfide that has formula C14H14ClN3O2S. (Chemical Entities of Biological Interest Ontology, CHEBI_32509)

Link: http://ctdbase.org/detail.go?type=chem&acc=C006253
Set type: chemical
Association: gene-chemical associations by manual literature curation
Measurement: association by literature curation

Genes (180):
UGT1A4, PPARGC1A, IL6, APOB, MDM2, CCN2, FTCD, PPA1, ALDOB, IL12A, GJB2, TGFB1, APOC3, ALPL, OTC, PHEX, IL1B, MLXIPL, ALOX5, HPX, P4HB, EP300, AKR1B1, ARG1, F3,
INSIG1, EGFR, CAT, ACOX1, IL10, NOS2, CYP1A1, UCP3, PCNA, ACOT4, PPARA, ACAT1, CD36, PCTP, HACL1, FBP1, ALDH2, TF, SERPINE1, LORICRIN, HMGCS1, AKT1, PKLR, HADH, NOS3,
BAG1, IVL, SAR1A, JUN, PRDX6, C3, MRPS6, SPP1, VEGFA, PLIN2, BCL2, ORM2, RELA, ABCD3, PTGES2, PPARG, IL12B, MED1, GSR, IL4, FDPS, PPARGC1B, NCOA1, AGTR2, AKR1B10,
ASS1, CCL5, APOE, CSAD, CDK4, ATP1A1, NCOR1, VCAM1, AHR, CTH, CPS1, EHHADH, FOS, NCOA2, NFKB1, FLG, MAPK1, CXCL2, ACADM, ELANE, IGFBP1, IL1RN, ASGR1, EIF4B, DNMT1,
SREBF1, IFNG, RGN, AHCY, ICAM1, GADD45B, ACOT1, TSC22D1, ELOVL6, APOA1, CIDEA, CTNNB1, ABCB11, UCP2, GOT2, MTTP, HSPH1, CYP4A11, MPO, ADIPOQ, GNMT, ORM1, GJB1, CASP3, XPC,
CCNB1, XPA, CROT, PPARD, NFKBIA, HMOX1, NPHS1, TNF, CGB3, TRIB3, UGT1A1, NR0B2, UGT1A6, ACOT2, FOXO1, SULT2A1, CDC25C, CCL2, MAPK3, ELOVL5, PTGS2, APOH, ALDH3A2, CCT7, SARDH,
MYC, FABP1, NR1I3, S100B, ACAA1, RXRA, GSTP1, CDK1, DPP4, NCF1, HNF4A, SREBF2, WEE1, BCL2L1, APP, LEP, IL1A, CCND1, GPX1, KHK, CCND3, GSTA4, CASP8, INSIG2, HSP90AA1,
TTR, ELOVL1, CREBBP, ECH1, ME1
